MCF7
Homo sapiens, Harmonizome dataset CCLE Cell Line Gene Mutation Profiles

A immortal human breast-derived cell line cell that has the characteristics: Human cell line derived from breast adenocarcinoma. TKG0479 (Deposited from Tohoku Univ.). (Cell Line Ontology, CLO_0050868)

Set type: cell line
Association: gene-cell line associations by mutation of gene in cell line
Measurement: gene mutation by hybrid capture sequencing

Genes (50):
AAK1, ADAM17, ADAMTS18, ALPK1, ALPK2, BCR, BTG1, CACNB2, CLK1, CLTCL1, CTBP2, EIF2AK4, EPHA5, EPHA6, ERBB4, ERCC6, ESR2, FBN2, FMN2, GRIA3, ILK, ITPR2, KMT2C, LRP1B, MAML2,
MAML3, MAP3K1, MAP3K13, MAP3K14, MAP3K4, MAP3K5, MECOM, MET, MYH9, MYLK, NCAM1, NCOA3, NLRP1, NPR1, PIK3CA, PRKDC, PTPRD, SOS1, TCERG1L, TNIK, TRIM33, TRPS1, TTN, VEGFC, WNK2
